Set: Toll Like Receptor TLR1:TLR2 Cascade
Species: Homo sapiens
Database: Harmonizome dataset Reactome Pathways 2024
Link: https://reactome.org/PathwayBrowser/#/R-HSA-168179
Set type: pathway
Association: protein-pathway associations from curated pathways
Measurement: association by literature curation

Genes (115):
- AGER (advanced glycosylation end-product specific receptor)
- ALPK1 (alpha kinase 1)
- APP (amyloid beta precursor protein)
- ATF1 (activating transcription factor 1)
- ATF2 (activating transcription factor 2)
- BTK (Bruton tyrosine kinase)
- BTRC (beta-transducin repeat containing E3 ubiquitin protein ligase)
- CASP8 (caspase 8)
- CD14 (CD14 molecule)
- CD36 (CD36 molecule (CD36 blood group))
- CHUK (component of inhibitor of nuclear factor kappa B kinase complex)
- CREB1 (cAMP responsive element binding protein 1)
- CUL1 (cullin 1)
- DUSP3 (dual specificity phosphatase 3)
- DUSP4 (dual specificity phosphatase 4)
- DUSP6 (dual specificity phosphatase 6)
- DUSP7 (dual specificity phosphatase 7)
- ECSIT (ECSIT signaling integrator)
- ELK1 (ETS transcription factor ELK1)
- FBXW11 (F-box and WD repeat domain containing 11)
- FGA (fibrinogen alpha chain)
- FGB (fibrinogen beta chain)
- FGG (fibrinogen gamma chain)
- FOS (Fos proto-oncogene, AP-1 transcription factor subunit)
- HMGB1 (high mobility group box 1)
- IKBIP (IKBKB interacting protein)
- IKBKB (inhibitor of nuclear factor kappa B kinase subunit beta)
- IKBKG (inhibitor of nuclear factor kappa B kinase regulatory subunit gamma)
- IRAK1 (interleukin 1 receptor associated kinase 1)
- IRAK2 (interleukin 1 receptor associated kinase 2)
- IRAK3 (interleukin 1 receptor associated kinase 3)
- IRAK4 (interleukin 1 receptor associated kinase 4)
- JUN (Jun proto-oncogene, AP-1 transcription factor subunit)
- LRRC14 (leucine rich repeat containing 14)
- LY96 (lymphocyte antigen 96)
- MAP2K1 (mitogen-activated protein kinase kinase 1)
- MAP2K3 (mitogen-activated protein kinase kinase 3)
- MAP2K4 (mitogen-activated protein kinase kinase 4)
- MAP2K6 (mitogen-activated protein kinase kinase 6)
- MAP2K7 (mitogen-activated protein kinase kinase 7)
- MAP3K1 (mitogen-activated protein kinase kinase kinase 1)
- MAP3K7 (mitogen-activated protein kinase kinase kinase 7)
- MAP3K8 (mitogen-activated protein kinase kinase kinase 8)
- MAPK1 (mitogen-activated protein kinase 1)
- MAPK10 (mitogen-activated protein kinase 10)
- MAPK11 (mitogen-activated protein kinase 11)
- MAPK14 (mitogen-activated protein kinase 14)
- MAPK3 (mitogen-activated protein kinase 3)
- MAPK7 (mitogen-activated protein kinase 7)
- MAPK8 (mitogen-activated protein kinase 8)
- MAPK9 (mitogen-activated protein kinase 9)
- MAPKAPK2 (MAPK activated protein kinase 2)
- MAPKAPK3 (MAPK activated protein kinase 3)
- MEF2A (myocyte enhancer factor 2A)
- MEF2C (myocyte enhancer factor 2C)
- MYD88 (MYD88 innate immune signal transduction adaptor)
- N4BP1 (NEDD4 binding protein 1)
- NFKB1 (nuclear factor kappa B subunit 1)
- NFKB2 (nuclear factor kappa B subunit 2)
- NFKBIA (NFKB inhibitor alpha)
- NFKBIB (NFKB inhibitor beta)
- NKIRAS1 (NFKB inhibitor interacting Ras like 1)
- NKIRAS2 (NFKB inhibitor interacting Ras like 2)
- NLRC5 (NLR family CARD domain containing 5)
- NLRX1 (NLR family member X1)
- NOD1 (nucleotide binding oligomerization domain containing 1)
- NOD2 (nucleotide binding oligomerization domain containing 2)
- PELI1 (pellino E3 ubiquitin protein ligase 1)
- PELI2 (pellino E3 ubiquitin protein ligase family member 2)
- PELI3 (pellino E3 ubiquitin protein ligase family member 3)
- PPP2CA (protein phosphatase 2 catalytic subunit alpha)
- PPP2CB (protein phosphatase 2 catalytic subunit beta)
- PPP2R1A (protein phosphatase 2 scaffold subunit Aalpha)
- PPP2R1B (protein phosphatase 2 scaffold subunit Abeta)
- PPP2R5D (protein phosphatase 2 regulatory subunit B'delta)
- RELA (RELA proto-oncogene, NF-kB subunit)
- RIPK2 (receptor interacting serine/threonine kinase 2)
- RPS27A (ribosomal protein S27a)
- RPS6KA1 (ribosomal protein S6 kinase A1)
- RPS6KA2 (ribosomal protein S6 kinase A2)
- RPS6KA3 (ribosomal protein S6 kinase A3)
- RPS6KA5 (ribosomal protein S6 kinase A5)
- S100A1 (S100 calcium binding protein A1)
- S100A12 (S100 calcium binding protein A12)
- S100A8 (S100 calcium binding protein A8)
- S100A9 (S100 calcium binding protein A9)
- S100B (S100 calcium binding protein B)
- SAA1 (serum amyloid A1)
- SFTPA1 (surfactant protein A1)
- SFTPA2 (surfactant protein A2)
- SFTPD (surfactant protein D)
- SIGIRR (single Ig and TIR domain containing)
- SKP1 (S-phase kinase associated protein 1)
- SOCS1 (suppressor of cytokine signaling 1)
- TAB1 (TGF-beta activated kinase 1 (MAP3K7) binding protein 1)
- TAB2 (TGF-beta activated kinase 1 (MAP3K7) binding protein 2)
- TAB3 (TGF-beta activated kinase 1 (MAP3K7) binding protein 3)
- TIFA (TRAF interacting protein with forkhead associated domain)
- TIRAP (TIR domain containing adaptor protein)
- TLR1 (toll like receptor 1)
- TLR2 (toll like receptor 2)
- TLR4 (toll like receptor 4)
- TLR6 (toll like receptor 6)
- TNIP2 (TNFAIP3 interacting protein 2)
- TP53 (tumor protein p53)
- TRAF2 (TNF receptor associated factor 2)
- TRAF6 (TNF receptor associated factor 6)
- UBA52 (ubiquitin A-52 residue ribosomal protein fusion product 1)
- UBB (ubiquitin B)
- UBC (ubiquitin C)
- UBE2N (ubiquitin conjugating enzyme E2 N)
- UBE2V1 (ubiquitin conjugating enzyme E2 V1)
- USP14 (ubiquitin specific peptidase 14)
- USP18 (ubiquitin specific peptidase 18)
- VRK3 (VRK serine/threonine kinase 3)
